Organism: Homo sapiens
Source: Enrichr library DSigDB
Set type: genes related to a drug: targets, kinase assay hits, perturbation signatures and literature links
Resource: http://tanlab.ucdenver.edu/DSigDB/DSigDBv1.0/

Genes (20):
APAF1 CTDSP1 DNMT1 GLS GRK2 KDM4A KSR1 MBD2 PABPC1 PLCB3 PLCG1 POLH POLI POLK PRMT1 PSIP1 PTPN5 SUMO1 TDP1 UHRF1

Gene list: CEFIXIME BOSS
